# GPR42 IDG GPCR ARCHS4 coexpression

Organism: Homo sapiens
Source: Enrichr library ARCHS4 IDG Coexp
Set type: genes whose expression correlates most with the named gene across public RNA-seq samples
Resource: http://amp.pharm.mssm.edu/archs4

Genes (299):
ABCD1, ABTB2, ACOD1, ADA, ADA2, ADGRE1, ADGRE2, ADORA2A, ADPRH, ADRA2B, AGFG2, AK4P1, AKAIN1, AMPD3, AP5B1, APOL2, AQP9, ARID5A, ATF3, BATF, BATF2, BCL2A1, BCL3, BLOC1S3, BRI3BPP1,
BTD, C1QA, C1QC, CASP5, CCDC162P, CCL3, CCL3L3, CCR5, CCRL2, CD163, CD163L1, CD274, CD4, CD40, CD68, CD83, CDKN1A, CEBPB, CEBPD, CFAP99, CHMP4B, CHST7, CLCF1, CLUHP3, CMPK2,
COXFA4L3, CPVL, CREG1, CRLF2, CSF3, CST3, CTD-2192J16.22, CTSA, CTSZ, CXCL2, CXCL3, CYP27B1, CYTH4, DDX60L, DEUP1, DHX58, DRAM1, DTX2, DUSP2, DUSP5, DYNLT3, EHD1, ELL, EMILIN2, EPOP,
EPSTI1, ETV3L, ETV7, FCAMR, FCER1G, FCGR2B, FCGRT, FCRL4, FDPSP3, FLVCR2, FNIP2, FOLR2, FOSL2, FTH1, FTL, FUCA1, G0S2, G6PC2, GADD45B, GADD45G, GBP2, GCH1, GIT1, GPR132, GPR137B,
GPR84, GRAMD1A, GRN, HAPLN3, HAS1, HCAR2, HCCS, HCK, HELZ2, HERC5, HLX, HNF1B, HSD17B14, ICAM1, IDO1, IER3, IFI35, IFI44, IFIH1, IFIT3, IFNGR2, IL10, IL10RA, IL15RA, IL19,
IL1B, IL1RN, IL27, IL2RA, IL4I1, INO80D, INSIG1, IRAK2, IRF5, IRF7, ISG15, ISG20, KCNK16, KCNN4, KCNQ1, KCTD9P4, KMO, LACTB, LAP3, LCP2, LGALS9, LGMN, LILRA3, LILRA5, LILRA6,
LILRB1, LILRB2, LILRB3, LILRB4, LILRB5, LITAF, LY96, MAFIP, MAN2B1, MAP2K3, MAPKAPK2, MCOLN2, METRNL, MGAT1, MMP19, MMP9, MOB3C, MS4A4A, MSC, MX2, N4BP1, N4BP2L1, NAPA, NECTIN2, NEURL3,
NFKB1, NFKB2, NFKBIA, NFKBIE, NINJ1, NIPAL4, NOD1, NOD2, NPC2, NPL, OASL, OGFR, OSCAR, PARP10, PARP12, PCDHB11, PDGFB, PDK1, PFKFB3, PIK3R5, PILRA, PIM3, PLAUR, PLEKHO1, PML,
POU2AF2, PRPH2, PRR13P2, PRXL2C, PSAP, PSTPIP2, PTGIR, PTGS2, PTPN1, PTPN20, PTPRN, PTX3, RAB20, RAB7B, RASL11A, RELB, RHBDF2, RIPK1, RNASE1, RND1, RNF19B, RNF212B, RNF32, RP1-47A17.1, RP11-12A2.1,
RP11-665C16.1, RP3-415N12.1, RP4-730K3.3, RPL7P42, RSAD2, SAMSN1, SBNO2, SECTM1, SEMA6B, SERPINB2, SIGLEC1, SLAMF1, SLAMF7, SLC15A3, SLC25A28, SLC2A6, SLC31A2, SLC41A2, SLC43A2, SOCS1, SOCS3, SOD2, SPHK1, SPSB1, SQOR,
SRC, ST18, STAB1, STAT5A, STX11, STX2, STX4, TDRD7, TEKT4P2, THAP5, THNSL1, TICAM1, TLR2, TMEM150B, TMEM51, TMEM61, TNF, TNFAIP2, TNFAIP6, TNFAIP8, TNFRSF1B, TNFSF9, TNIP1, TNIP3, TNNI3K,
TOM1, TRAF1, TRIM25, TRIP10, TRPM2, TSLP, TSPAN12, TSPAN33, TYMP, TYROBP, UNC93B1, USP12, USP18, VAV1, VMO1, VSIG4, WI2-1896O14.1, XXBAC-BPG116M5.17, ZBTB40, ZC3H12A, ZNF518B, ZNF622, ZNF891, ZNRF2
